Gene set: adamts5
Organism: Homo sapiens
Source: Harmonizome dataset GeneRIF Biological Term Annotations
Set type: biological term
Association: gene-biological term associations from literature-supported statements describing functions of genes
Measurement: association by literature curation
ADAM metallopeptidase with thrombospondin type 1 motif, 5. This gene encodes a member of the ADAMTS (a disintegrin and metalloproteinase with thrombospondin motifs) protein family. Members of the family share several distinct protein modules, including a propeptide region, a metalloproteinase domain, a disintegrin-like domain, and a thrombospondin type 1 (TS) motif. Individual members of this family differ in the number of C-terminal TS motifs, and some have unique C-terminal domains. The enzyme encoded by this gene contains two C-terminal TS motifs and functions as aggrecanase to cleave aggrecan, a major proteoglycan of cartilage. [provided by RefSeq, Jul 2008] (NCBI Entrez Gene Database, 11096)

Genes (25):
- VCAN (versican)
- RELN (reelin)
- TGFB1 (transforming growth factor beta 1)
- MIR377 (microRNA 377)
- MMP3 (matrix metallopeptidase 3)
- BCAN (brevican)
- IL1B (interleukin 1 beta)
- TIMP3 (TIMP metallopeptidase inhibitor 3)
- HHIP (hedgehog interacting protein)
- PLAT (plasminogen activator, tissue type)
- ADAMTS5 (ADAM metallopeptidase with thrombospondin type 1 motif 5)
- SDC4 (syndecan 4)
- CCN6 (cellular communication network factor 6)
- ADAMTS16 (ADAM metallopeptidase with thrombospondin type 1 motif 16)
- TNF (tumor necrosis factor)
- TNFRSF11B (TNF receptor superfamily member 11b)
- A2M (alpha-2-macroglobulin)
- ADAMTS4 (ADAM metallopeptidase with thrombospondin type 1 motif 4)
- ADAMTS18 (ADAM metallopeptidase with thrombospondin type 1 motif 18)
- RELA (RELA proto-oncogene, NF-kB subunit)
- CEBPB (CCAAT enhancer binding protein beta)
- LRP1 (LDL receptor related protein 1)
- PCSK6 (proprotein convertase subtilisin/kexin type 6)
- ADAMTS13 (ADAM metallopeptidase with thrombospondin type 1 motif 13)
- ADAMTS15 (ADAM metallopeptidase with thrombospondin type 1 motif 15)
